Organism: Homo sapiens
Source: miEAA, NPInter mature

microRNAs (1):
- hsa-miR-106a-3p

microRNA set: RP13-487P22.1
